Kinase: MARK3 (microtubule affinity regulating kinase 3)
Species: Homo sapiens
Database: KEA3, STRING.bind library
Content: physical partners from STRING

Interacting proteins (68):
- AGGF1 (angiogenic factor with G-patch and FHA domains 1)
- AGK (acylglycerol kinase)
- AGTRAP (angiotensin II receptor associated protein)
- AKAP9 (A-kinase anchoring protein 9)
- AP3B1 (adaptor related protein complex 3 subunit beta 1)
- APBB1IP (amyloid beta precursor protein binding family B member 1 interacting protein)
- ARAF (A-Raf proto-oncogene, serine/threonine kinase)
- ARRB1 (arrestin beta 1)
- ARRB2 (arrestin beta 2)
- ATG7 (autophagy related 7)
- BCL2L11 (BCL2 like 11)
- BRAF (B-Raf proto-oncogene, serine/threonine kinase)
- BRAP (BRCA1 associated protein)
- CDC25C (cell division cycle 25C)
- CKAP5 (cytoskeleton associated protein 5)
- CLCN6 (Cl-/H+ antiporter 6)
- CNKSR1 (connector enhancer of kinase suppressor of Ras 1)
- CNKSR2 (connector enhancer of kinase suppressor of Ras 2)
- CSK (C-terminal Src kinase)
- ESRP1 (epithelial splicing regulatory protein 1)
- FAM114A2 (family with sequence similarity 114 member A2)
- FAM131B (family with sequence similarity 131 member B)
- FGA (fibrinogen alpha chain)
- FGB (fibrinogen beta chain)
- FGG (fibrinogen gamma chain)
- FN1 (fibronectin 1)
- FXR1 (FMR1 autosomal homolog 1)
- HRAS (HRas proto-oncogene, GTPase)
- IQGAP1 (IQ motif containing GTPase activating protein 1)
- ITGA2B (integrin subunit alpha 2b)
- ITGB3 (integrin subunit beta 3)
- KDM7A (lysine demethylase 7A)
- KIAA1549 (KIAA1549)
- KRAS (KRas proto-oncogene, GTPase)
- KSR1 (kinase suppressor of ras 1)
- KSR2 (kinase suppressor of ras 2)
- LMNA (lamin A/C)
- LRRK1 (leucine rich repeat kinase 1)
- LRRK2 (leucine rich repeat kinase 2)
- MAP2K1 (mitogen-activated protein kinase kinase 1)
- MAP2K2 (mitogen-activated protein kinase kinase 2)
- MAPK1 (mitogen-activated protein kinase 1)
- MAPK3 (mitogen-activated protein kinase 3)
- MITF (melanocyte inducing transcription factor)
- MPRIP (myosin phosphatase Rho interacting protein)
- NRAS (NRAS proto-oncogene, GTPase)
- PAPSS1 (3'-phosphoadenosine 5'-phosphosulfate synthase 1)
- QKI (QKI, KH domain containing RNA binding)
- RAF1 (Raf-1 proto-oncogene, serine/threonine kinase)
- RAP1A (RAP1A, member of RAS oncogene family)
- RAP1B (RAP1B, member of RAS oncogene family)
- SFN (stratifin)
- SND1 (staphylococcal nuclease and tudor domain containing 1)
- SRC (SRC proto-oncogene, non-receptor tyrosine kinase)
- TENT4A (terminal nucleotidyltransferase 4A)
- TFE3 (transcription factor binding to IGHM enhancer 3)
- TLN1 (talin 1)
- TRAK1 (trafficking kinesin protein 1)
- TRIM24 (tripartite motif containing 24)
- VCL (vinculin)
- VWF (von Willebrand factor)
- YWHAB (tyrosine 3-monooxygenase/tryptophan 5-monooxygenase activation protein beta)
- YWHAE (tyrosine 3-monooxygenase/tryptophan 5-monooxygenase activation protein epsilon)
- YWHAG (tyrosine 3-monooxygenase/tryptophan 5-monooxygenase activation protein gamma)
- YWHAH (tyrosine 3-monooxygenase/tryptophan 5-monooxygenase activation protein eta)
- YWHAQ (tyrosine 3-monooxygenase/tryptophan 5-monooxygenase activation protein theta)
- YWHAZ (tyrosine 3-monooxygenase/tryptophan 5-monooxygenase activation protein zeta)
- ZC3HAV1 (zinc finger CCCH-type containing, antiviral 1)
